atpase activity, coupled to movement of substances
Homo sapiens, Harmonizome dataset GO Molecular Function Annotations

Catalysis of the reaction: ATP + H2O = ADP + phosphate, to directly drive the transport of a substance. (Gene Ontology, GO_0043492)

Link: http://amigo.geneontology.org/amigo/term/GO:0043492
Set type: molecular function
Association: gene-molecular function associations from curated gene annotations
Measurement: association by literature curation

Genes (109):
ABCA1, ABCA10, ABCA12, ABCA13, ABCA2, ABCA3, ABCA4, ABCA5, ABCA6, ABCA7, ABCA8, ABCA9, ABCB1, ABCB10, ABCB11, ABCB4, ABCB5, ABCB6, ABCB7, ABCB8, ABCB9, ABCC1, ABCC10, ABCC11, ABCC12,
ABCC2, ABCC3, ABCC4, ABCC5, ABCC6, ABCC8, ABCC9, ABCD1, ABCD2, ABCD3, ABCD4, ABCG1, ABCG2, ATP10A, ATP10B, ATP10D, ATP11A, ATP11B, ATP11C, ATP12A, ATP1A1, ATP1A2, ATP1A3, ATP1A4, ATP1B1,
ATP1B2, ATP1B3, ATP2A1, ATP2A2, ATP2A3, ATP2B1, ATP2B2, ATP2B3, ATP2B4, ATP2C1, ATP2C2, ATP4A, ATP4B, ATP5F1A, ATP5F1B, ATP5F1C, ATP5F1D, ATP5F1E, ATP5PB, ATP5PO, ATP6AP1, ATP6AP1L, ATP6V0A1, ATP6V0A2, ATP6V0A4,
ATP6V0C, ATP6V0D1, ATP6V0E1, ATP6V0E2, ATP6V1A, ATP6V1B2, ATP6V1C1, ATP6V1C2, ATP6V1D, ATP6V1E1, ATP6V1E2, ATP6V1F, ATP6V1G1, ATP6V1G2, ATP6V1G3, ATP6V1H, ATP7A, ATP7B, ATP8A1, ATP8A2, ATP8B1, ATP8B2, ATP8B3, ATP8B4, ATP9A,
ATP9B, CFTR, FXYD2, PCYOX1, RALBP1, TAP1, TAP2, TAPBP, TCIRG1
